Organism: Homo sapiens
Source: miEAA, GO Annotations indirect mature

microRNAs (6):
hsa-miR-26b-5p hsa-miR-320a-3p hsa-miR-488-3p hsa-miR-510-3p hsa-miR-561-3p hsa-miR-889-3p

microRNA set: growth hormone secretagogue receptor activity (GO:0001616)
